GO term: protein-glutaryllysine deglutarylase activity
Species: Sus scrofa
Database: Gene Ontology annotations
Description: Catalysis of the reaction: N(6)-glutaryl-L-lysyl-[protein] + NAD+ + H2O = 2''-O-glutaryl-ADP-D-ribose + nicotinamide + L-lysyl-[protein].
Identifier: GO:0061697
Parent terms: is a NAD-dependent protein lysine deacylase activity
Aspect: molecular function
Evidence codes: IBA biological aspect of ancestor; IEA electronic annotation

Genes annotated directly (1):
- SIRT5 (sirtuin 5): enables, IBA; IEA
